Transcription factor: HES5 (hes family bHLH transcription factor 5)
Species: Homo sapiens
Database: ChEA3 tissue library, breast
Content: genes co-expressed with the factor in samples of this tissue

Co-expressed genes (300):
AC073135.8, CICP6, SLC5A10, IGKV1OR2-11, IGKV1OR2-9, RP11-513D4.1, CTD-2342I9.1, RP11-155N3.4, AC011998.2, SIGLEC31P, CHST13, ZNF402P, RP1-249C1.1, UBTFL7, CICP20, RP1-172N19.1, CYCSP23, RP13-77O11.11, FAM90A16, AC114755.3, UGT1A11P, AC096582.8, RP11-307N16.7, OR2J1, AC009238.6,
AC062022.1, SEPTIN14P19, RPSAP67, CICP1, RP11-81M19.3, RP5-1046G13.2, EEF1GP3, OR1E2, FXYD6P3, OR6K5P, RP11-156F23.2, NDUFB4P9, ADAD1P2, TIMM9P3, CSDC2, RP6-149D17.1, GS1-541M1.2, CTAGE16P, FABP5P6, SLC20A1P2, RPL12P14, CUX2P1, IMP3P2, IGLVV-66, RP5-859I17.3,
AC004129.7, RP11-185H22.1, RP11-758M4.3, RP1-263J7.2, OR4R2P, AMHR2, PHB1P20, RP6-166C19.22, AC018442.1, RP11-70K10.2, MTND3P2, RP3-344J20.3, SF3A3P2, GMCL2, TRPC6P1, NBPF7P, CTD-2108O9.4, SRGNP1, MRPS16P1, IGLVIV-66-1, FAM166AP6, SLC17A6, SCG5, RP11-402L1.12, HSH2D,
CTB-23I7.3, BMP10, LYPD6B, OR4R1P, PHB1P7, RP5-905H7.10, B3GALNT1P1, RP1-321E8.4, IGLV3-2, MTHFD2P5, RP11-222O23.1, RP11-505K1.1, RP11-510P12.1, CDH15, RP11-790J24.2, RP11-529A4.7, RP11-592H6.3, KCNB2, RP4-555N2.4, ANKK1, CDC50CP, AC006390.4, WBP2P1, SLC9B1P3, RP11-231E6.3,
CR769776.3, RPL35AP32, FAM3B, RP11-403I13.10, EXD3, ADH5P2, SRPK2P1, INSL3, RP11-674E16.1, AC005730.2, RP3-382I10.3, OR2L9P, IL25, AP000867.14, DTNBP1, AC092718.1, PRAMEF35P, DIAPH1, CTD-2022H16.1, ODF4, CLDN34, OR4D10, CTBP2P7, SLC20A1P3, HOMER2P2,
RP11-583F24.7, TMCC1P1, NOL4, PRSS27, OR4T1P, RP11-766F14.2, OR5K4, RP11-704M14.2, SSX8P, LYPLA2P3, CICP27, HCG9P5, RP11-265D19.8, KCNH3, AC005741.2, PDCL2, RP11-19J5.1, AC103563.2, RP4-799G3.2, RP11-313C15.2, AC005178.1, CLBA1, TMEM132E, ABCD1P3, OR7E29P,
RP13-228J13.9, RP11-776A13.2, IGHVII-43-1D, OR10Q1, RPL7P49, RP11-723O4.6, ATXN3L, RP11-466J24.1, CICP24, PRAMEF30P, KIRREL2, RP11-566K19.12, RP11-399F4.1, ST13P16, RPL23AP52, PAPLN, RPL12P31, NEPNP, RP11-325K19.3, SGK2, BTF3P15, RP11-989E6.13, HSPA8P13, RP11-528A4.3, MAP2K6,
RP11-794C22.2, MROH2A, IGBP1P4, CNDP1, CTSLP8, SLC9B1P4, FABP5P1, RP11-347C12.3, CDRT15P2, GKN2, AC079395.1, RP11-23J9.3, KLHL17, KIFAP3, TSGA13, PRPH2, VDAC1P4, TPTE2P6, KIN, PNMA6B, PNLIPP1, RP11-83M16.4, CTD-2060F24.1, OR7E99P, CTD-2290C23.2,
CH17-13I23.1, FOXO1B, TMEM82, RAB28P1, EXTL3, OR13Z2P, NTAN1P3, RP11-92C4.4, RP11-548K12.8, FER1L6, AKAP17BP, OR2W2P, IGHV3OR15-7, CICP9, TEKT5, ZNF157, ARF4P2, RPL9P5, RP11-293B7.1, RP11-640N20.6, ABI3, TAS2R38, DNLZ, RP11-386I23.1, CCL23,
OOEP, SLC22A14, AMD1P4, KCNK5, KRT18P18, RP11-401G5.1, DCDC2B, RPS27P20, MYL6P1, TNNI3, FAM74A4, RANGRF, TMEM132C, RP11-553E24.1, RP11-632K21.6, YBX1P5, RP11-152C15.1, OR13A1, HMGN1P15, IL36A, LGALS9B, XXBAC-B476C20.11, RP11-709A23.2, RPL35AP30, KRT19P2,
BCL2L12P1, RP3-407E4.3, KAAG1, ARHGAP23P1, RP11-529A4.12, TRIM51EP, KRT90P, PDE6A, KRT19P4, CTD-2651C21.3, RPL12P32, CD163L1, SPIB, APOC4, UGT1A12P, BATF3, FRG2KP, RP11-114H24.2, RPS12P24, BCAR1P1, OR5D15P, EZR, KPNA7, ATP5MGP7, RP1-57E3.1,
PSMC1P12, OR5H4P, CDRT15L2, RP11-20D14.4, RP11-440D17.1, KRTAP17-1, BOLA3P4, RP11-111A24.2, CYP4F12, RP11-336N8.3, RP11-411B10.4, SAXO2, RPL30P11, PHB1P8, SPDYE14, BPIFB6, RP11-796L2.1, PDE1B, OGFOD1P1, OR5C1, RPL34P18, RP11-179H18.5, RP11-227H15.7, XXBAC-BPG118E17.10, RP11-708L7.9
